Organism: Xenopus tropicalis
Source: Alliance of Genome Resources disease annotations
Evidence codes: IEA electronic annotation

Associated genes (1):
- trmt5 (tRNA methyltransferase 5): implicated via orthology, IEA based on TRMT5 (Hsa)

Disease: combined oxidative phosphorylation deficiency 26
A combined oxidative phosphorylation deficiency that has material basis in homozygous or compound heterozygous mutation in the TRMT5 gene on chromosome 14q23.1.
Identifier: DOID:0111490
Synonyms: COMBINED OXIDATIVE PHOSPHORYLATION DEFECT TYPE 26; COXPD26; peripheral neuropathy with variable spasticity, exercise intolerance, and developmental delay; PNSED; TRMT5-RELATED CONDITION
Parent terms: is a autosomal recessive disease; is a combined oxidative phosphorylation deficiency
